amyotrophic lateral sclerosis type 25
Drosophila melanogaster, Alliance of Genome Resources disease annotations

An amyotrophic lateral sclerosis that is characterized by rapidly progressive muscle weakness and death due to respiratory failure and that has material basis in heterozygous mutation in the KIF5A gene on chromosome 12q13. ALS25 may have a lower median age at onset (46.5 years) and longer median survival (10 years) than that found in epidemiologic studies (62.5 years and 20 to 30 months, respectively).

Identifier: DOID:0081379
Synonyms: ALS25; amyotrophic lateral sclerosis 25; KIF5A-related amyotrophic lateral sclerosis
Parent terms: is a autosomal dominant disease; is a amyotrophic lateral sclerosis
Evidence codes: IEA electronic annotation

Associated genes (1):
- Khc (Kinesin heavy chain): implicated via orthology, IEA based on KIF5A (Hsa)
